# positive regulation of intracellular protein transport

Organism: Canis lupus familiaris
Source: Gene Ontology annotations
Aspect: biological process
Evidence codes: IEA electronic annotation

Any process that activates or increases the frequency, rate or extent of the directed movement of proteins within cells.

Genes annotated directly: involved in, IEA (15):
- B3GAT3 (beta-1,3-glucuronyltransferase 3)
- CEP131 (centrosomal protein 131)
- ICE1 (interactor of little elongation complex ELL subunit 1)
- KIF20B (kinesin family member 20B)
- OAZ1 (ornithine decarboxylase antizyme 1)
- OAZ2 (ornithine decarboxylase antizyme 2)
- OAZ3 (ornithine decarboxylase antizyme 3)
- PCM1 (pericentriolar material 1)
- PCNT (pericentrin)
- PDCD10 (programmed cell death 10)
- PLK3 (polo like kinase 3)
- RAB29 (RAB29, member RAS oncogene family)
- RIPOR1 (RHO family interacting cell polarization regulator 1)
- TPR (translocated promoter region, nuclear basket protein)
- ZFAND1 (zinc finger AN1-type containing 1)

Further genes annotated to more specific terms (30):
PRKD1, HCLS1, MLLT6, DMAP1, CDH1, PTPN22, RAPGEF3, AKAP5, PIK3R2, TRIM28, UBR5, EP300, ANP32B, IPO5, XPO4, SIRT6, ECT2, RBM22, EFCAB7, PRKCD, BAG3, HDAC3, TGFB1, GAS6, RAN,
CAMK1, MAVS, ZPR1, LEP, CHP2

Identifier: GO:0090316
Parent terms: is a positive regulation of intracellular transport; is a regulation of intracellular protein transport; is a positive regulation of protein transport
Regulates: positively regulates intracellular protein transport
Child terms with annotated genes: positive regulation of protein import into nucleus (22); positive regulation of protein export from nucleus (10); positive regulation of endosome to plasma membrane protein transport (1)
